Organism: Homo sapiens
Source: Probes & Drugs

Targets (4):
- CDK2 (cyclin dependent kinase 2): biochemical pActivity 8.47
- CDK16 (cyclin dependent kinase 16): biochemical pActivity 7.94
- CCNY (cyclin Y): biochemical pActivity 7.35
- CDK14 (cyclin dependent kinase 14): biochemical pActivity 7.35

Compound: PD168057
